Organism: Candida dubliniensis CD36
Source: Gene Ontology annotations
Aspect: biological process
Evidence codes: IEA electronic annotation

Genes annotated directly (2):
- CAR1 (arginase): acts upstream of or within, IEA
- CAR2 (ornithine-oxo-acid transaminase): acts upstream of or within, IEA

GO term: L-arginine catabolic process
The chemical reactions and pathways resulting in the breakdown of L-arginine.
Identifier: GO:0006527
Synonyms: arginine breakdown; arginine catabolism; arginine degradation
Parent terms: is a arginine metabolic process; is a amino acid catabolic process; is a proteinogenic amino acid catabolic process
